Organism: Mus musculus
Source: Gene Ontology annotations
Aspect: biological process
Evidence codes: IBA biological aspect of ancestor; IEA electronic annotation; ISO sequence orthology; ISS sequence or structural similarity

Genes annotated directly (9):
- Atad3a (ATPase family, AAA domain containing 3A): acts upstream of, ISS
- Oma1 (OMA1 zinc metallopeptidase): acts upstream of or within, ISO | involved in, ISS; IEA; ISO
- Kcmf1 (potassium channel modulatory factor 1): acts upstream of or within, ISO | involved in, IEA; ISO
- Dele1 (DAP3 binding cell death enhancer 1): acts upstream of or within, ISO | involved in, IBA; IEA; ISO
- Eif2ak1 (eukaryotic translation initiation factor 2 alpha kinase 1): acts upstream of or within, ISO | involved in, ISS; IEA; ISO
- Ubr4 (ubiquitin protein ligase E3 component n-recognin 4): acts upstream of or within, ISO | involved in, IEA; ISO
- Atf4 (activating transcription factor 4): involved in, ISS; IEA; ISO
- Ddit3 (DNA-damage inducible transcript 3): involved in, IEA; ISO
- Eif2s1 (eukaryotic translation initiation factor 2, subunit 1 alpha): acts upstream of or within, ISO | involved in, ISS; IEA; ISO

GO term: HRI-mediated signaling
A series of reactions in which a signal is passed on to downstream proteins within the cell via HRI (also known as EIF2AK1), an intracellular protein kinase that is activated by stress signals, such as heme deficiency, oxidative stress, osmotic shock, mitochondrial dysfunction and heat shock.
Identifier: GO:0140468
Synonyms: EIF2AK1-mediated signaling
Parent terms: is a integrated stress response signaling
